Organism: Homo sapiens
Source: ChEA3 tissue library, osteoblast
Content: genes co-expressed with the factor in samples of this tissue

Co-expressed genes (300):
MFAP3, ABHD13, ZNF649, IDE, RC3H2, SCYL2, ZNF45, PDZD8, EDIL3, FBXW11, ZHX1, MIER3, CCDC126, SCAF11, MYNN, TNKS2, DNAJB14, CDC37L1, ARMCX5, ANKRD13C, MAN1A2, PHF20L1, USP38, CILK1, RAB3GAP1,
WWP1, RNF19A, ZBTB6, HYCC2, VCAN, ZNF420, FYTTD1, ZNF81, RNF180, PDIK1L, DPP8, PARG, CSPP1, FBXO3, MAP2K4, AP4E1, ZBTB33, LRP6, NCKAP1, AP5M1, TGFBR1, ZNF597, PPP4R2, DAAM1, SPAST,
PLEKHA8, LMBR1, GNAQ, TASOR2, ZFYVE16, SGMS2, LPP, ZNF189, ZNF112, FBXO30, CUL5, IREB2, VPS54, TBCEL, MTMR9, AZIN1, RP11-113D6.10, ZNF134, PRKACB, OR2C3, SGPL1, TMEM117, ZNF260, GSK3B, EOGT,
LATS1, ZNF28, SNX4, MBNL1, SLC37A3, PTAR1, ZFR, AFF4, UBR3, CRK, DHX29, ZNF613, CALHM5, ATAD1, SHOC2, DHX36, PDLIM5, ZNF454, FHIP2A, DDI2, TRAF6, ZBTB11, CAMSAP2, AGL, STAM2,
BNIP2, MED13, ARMC8, CAPN7, POLK, ZNF287, PAFAH1B1, ZNF548, PRKD3, STX12, NAP1L3, ATP11C, KMT5B, MTMR6, RANBP17, DTWD2, ZNF776, PHLDB2, MORC3, ATF2, AASDHPPT, PRMT3, ZBTB5, PARVA, CFAP97,
ZNF566, HYCC1, DESI2, DICER1, AMMECR1L, NF1, RBM41, FAM91A1, DCUN1D1, RSPRY1, ZNF800, MARCHF7, UPRT, EPC2, SOS2, ATP11B, KIF1B, TMEM168, SMC5, ATAD2B, CAMKMT, SLC35F4, ZNF615, STK38L, CCDC186,
ZNF197, NUFIP2, ADSS2, SACS, ZNF398, ZMYND11, RBAK, PRKAA1, ZNF624, CALD1, ZNF354C, HERC2P10, ZNF304, CPSF2, ANKRD50, LIG4, ROR1, ZNF136, DPY19L3, YTHDC2, HIVEP1, ZNF671, KLHL9, VCL, ITCH,
FSTL1, PPIP5K2, HIPK1, OTULIN, KLHL20, WRN, ZNF154, PLS3, LARP1B, RP11-589M4.4, AFAP1, CLASP2, MFN1, C5orf24, RALGAPB, TAOK1, EVI5, MTDH, RPS6KC1, LPGAT1, RIT1, FEM1B, TRAPPC8, XPNPEP1, ENAH,
SPRTN, TRAPPC11, DOP1A, MARCHF1, ARHGAP42, HECTD2, ZNF582, NMD3, KIF5B, DNAJC3, FAM135A, RAB18, KLHL28, NAA30, ZNF641, NCOA7, ZNF879, MSANTD4, ZNF322, USP16, RAB30, KRAS, ZNF551, ZNF12, ABHD17B,
ABCD3, WAPL, SEPTIN11, WDFY1, SENP6, RHOT1, GNPDA2, ARFIP1, MAN2A1, ZNF569, SIKE1, RANBP2, FRS2, SEC24B, CTTNBP2NL, ZKSCAN2, SRGAP2C, PIK3C2A, AHR, TRIM13, KIAA0232, ZBTB10, ATR, DGKH, PLAA,
UBLCP1, TRAF5, CAPZA2, ZNF507, FBXL5, ETAA1, B3GALNT1, CLOCK, BMPR1A, CASP3, SMARCAD1, PRUNE2, MICU3, PAWR, BTBD7, TASP1, EDEM3, ZBTB21, ARHGEF12, CR2, CHUK, RNF217, MAPK1, TMTC3, PLEKHF2,
FASTKD2, CCSER2, RDX, UBR1, ITGAV, CMTM6, ODR4, MBLAC2, RPRD1A, SETD2, NUDT11, DACT1, CSNK1G3, EFR3A, USP45, CGGBP1, USP15, RIMKLB, WDR47, SLC9A6, RAVER2, SPOPL, SLC30A4, TANGO6, ZNF354A

Transcription factor: ZNF614 (zinc finger protein 614)
